microRNA set: oligopeptide transmembrane transport (GO:0035672)
Species: Mus musculus
Database: miEAA, GO Annotations indirect mature

microRNAs (20):
mmu-miR-10a-5p, mmu-miR-10b-5p, mmu-miR-1192, mmu-miR-1195, mmu-miR-1199-5p, mmu-miR-139-5p, mmu-miR-1934-5p, mmu-miR-298-5p, mmu-miR-3082-5p, mmu-miR-3089-5p, mmu-miR-3105-5p, mmu-miR-339-5p, mmu-miR-495-3p, mmu-miR-5108, mmu-miR-5135, mmu-miR-665-3p, mmu-miR-706, mmu-miR-709, mmu-miR-759, mmu-miR-804
